# PMC8247203-12894 2021 856 MOESM1 ESM.docx-1-Up-regulated Genes Good Prognosis HR 1 Quadratic Down Genes 1

Organism: Homo sapiens
Source: Enrichr library Rummagene signatures
Set type: gene sets mined from supplementary tables of open-access papers
Resource: https://rummagene.com/

Labelled up (13):
VEGFA, CCNL1, EGR3, GADD45B, RHOB, RND3, SLC2A14, ID2, SLC2A3, CLDN4, GEM, KLF4, CCN2

Study: PMC8247203
